Organism: Sus scrofa
Source: miEAA, GO Annotations indirect mature

microRNAs (2):
ssc-miR-143-3p, ssc-miR-199a-5p

microRNA set: plasma membrane (GO:0005886)
